# positive regulation of response to cytokine stimulus

Organism: Canis lupus familiaris
Source: Gene Ontology annotations
Aspect: biological process
Evidence codes: IEA electronic annotation

Any process that increases the rate, frequency, or extent of a response to cytokine stimulus.

Genes annotated directly: involved in, IEA (4):
- LRRC70
- DHX9 (DExH-box helicase 9)
- MAVS (mitochondrial antiviral signaling protein)
- WNT5A (Wnt family member 5A)

Further genes annotated to more specific terms (28):
A0A8I3N543, ADAM10, CD74, CSF1, FADD, GAS6, GFI1, IKBKE, MMP8, NLRC5, NLRP6, PARP14, PARP9, PRKN, RIPK1, TICAM2, TLR2, TLR4, TRAF2, TRIM32, TRIM41, TRIM44, TRIM56, TRIM6, TSLP,
TXK, UBE2K, ZBP1

Identifier: GO:0060760
Parent terms: is a positive regulation of response to stimulus; is a regulation of response to cytokine stimulus
Regulates: positively regulates response to cytokine
Child terms with annotated genes: positive regulation of cytokine-mediated signaling pathway (28); positive regulation of response to type II interferon (3); positive regulation of response to macrophage colony-stimulating factor (2)
